PRR12 (proline rich 12)
Homo sapiens, ChEA3, ARCHS4 co-expression library

Content: the 300 genes whose expression follows the factor's most closely across public RNA-seq samples

Co-expressed genes (300):
CIC, PRRC2A, NCOR2, SCAF1, ATN1, ZNF865, KMT2D, HCFC1, BCL9L, FBRSL1, INTS1, HNRNPUL1, NACC1, PCNX3, TNRC18, FBXL19, U2AF2, ERF, PTPN23, KMT2B, ZMIZ2, SRRM2, SF3A2, LENG8, SCRIB,
SRCAP, SNRNP70, BTBD2, SBF1, REXO1, PRRC2B, SF1, RAI1, SKI, PPP6R1, FBRS, ATXN2L, BAG6, CHERP, MTA1, MINK1, RAVER1, PRKCSH, SYMPK, ZC3H7B, PKD1P1, SYNGAP1, CAPN15, RNF44, TMEM259,
INPPL1, STRN4, TAOK2, ATXN7L3, PPP1R9B, UPF1, MLLT1, PBX2, MARK2, SREBF2, GIGYF1, MLLT6, MAZ, ANKRD52, TRIM28, ZDHHC8, ZNF598, PPP1R12C, HNRNPL, POM121, CNOT3, CSNK1G2, NEURL4, CPSF1, SEC16A,
ACIN1, ZNF512B, SEPTIN9, CARM1, KDM5C, UBTF, WIZ, SETD1A, DCAF15, ANAPC2, MAPK8IP3, TRAF7, ARHGDIA, CLUH, CHD3, GSK3A, PHRF1, PKN1, MED25, IRF2BP1, CEP170B, NELFB, DNM2, PACS1, GIT1,
AKT1S1, PIP5K1C, DAZAP1, PITPNM1, GATAD2A, TLE5, SUPT6H, ULK1, EEF2, SF3A1, TAF15, KLF16, PLCG1, DVL1, HNRNPUL2-BSCL2, SLC2A4RG, SETD1B, ILF3, PRKACA, PLXNB2, CENPB, WDTC1, SART1, REPIN1, EPN1,
CLASRP, ADGRL1, PNPLA6, TNK2, CIZ1, EIF4G1, CPSF7, GANAB, ZNF787, LARP1, PRPF19, TRRAP, INCENP, MAP7D1, RERE, ARFGAP1, GNB2, MPRIP, INF2, TCF3, GRK2, NDOR1, SMG5, CDC42BPB, PRPF8,
MOGS, LMNB2, PIEZO1, UBALD1, FUS, ACTN4, KLC2, NUMA1, DGKZ, HDAC7, SLC4A2, ARF3, AP3D1, SBNO2, MBD6, PTMS, SREBF1, GCN1, ABL1, DVL3, CTDNEP1, AKT1, LSM14B, SELENON, GNB1,
FASN, MEGF8, TNPO2, LTBP3, ZBTB7B, UBA1, LZTS2, PKD1, TBC1D9B, ACAP3, NHSL3, GTF3C1, MYH9, DAB2IP, NOP9, GRINA, HNRNPUL2, CABIN1, PLEC, AGRN, MEF2D, SZRD1, RAB35, JADE2, SH3BP5L,
VARS1, OGFR, LAMA5, HIRA, INO80E, CNOT12, PIK3R2, RPS6KA4, POLRMT, TSC2, ATP6V0C, TKT, CLCN7, PXN, SACK1H, CSNK1D, GLYR1, CLSTN1, CCAR2, LASP1, LDB1, NFIC, ARHGAP35, CLPTM1, MAP3K11,
ABHD17A, RPTOR, POM121C, XAB2, NFE2L1, PTPA, MYBBP1A, MAP2K2, MGRN1, ZSWIM8, MEN1, NLGN2, USP19, LLGL1, DENND4B, SH3GL1, RPL28, BLTP2, DOT1L, ARHGEF2, SIPA1L3, SGSM2, RAPGEF1, AP2A1, PLCB3,
SRRT, USP5, ARID1A, POLR2A, SH3GLB2, STK11, ZNF777, TELO2, LRFN4, RAB1B, GAK, SUN2, LRP5, MTA2, DGCR2, ITPR3, TFE3, EML3, MIB2, HDGF, MIDN, ARHGEF18, MAML1, KIFC2, PRR36,
ARHGEF11, ATP13A1, DNAJC5, MGAT4B, MTCL2, PGAP6, ANKRD11, ZNF358, UBQLN4, TMEM184B, EHBP1L1, ZNF768, ARHGEF1, NOP53, PLEKHM2, MYO9B, SNAPC4, TCF20, RCC2, BAZ2A, FLNA, KDM2A, HUWE1, NUCB1, CAMTA2
